Organism: Mus musculus
Source: Gene Ontology annotations
Aspect: molecular function
Evidence codes: IEA electronic annotation; ISO sequence orthology; ISS sequence or structural similarity

Genes annotated directly (1):
- Nsd3 (nuclear receptor binding SET domain protein 3): enables, IEA; ISS; ISO

GO term: histone H3K27 dimethyltransferase activity
Catalysis of the reaction: L-lysyl27-[histone H3] + 2 S-adenosyl-L-methionine = 2 H+ + N6,N6-dimethyl-L-lysyl27-[histone H3] + 2 S-adenosyl-L-homocysteine. This reaction is the successive addition of two methyl groups to the unmethylated lysine residue at position 27 of histone H3, producing histone H3K27me2.
Identifier: GO:0140952
Synonyms: histone H3-K27 dimethylase activity; histone H3K27 dimethylase activity; histone H3K27 mono/dimethylase activity; histone lysine N-dimethyltransferase activity (H3-K27 specific)
Parent terms: is a histone H3K27 methyltransferase activity
